PMC7489343-Data Sheet 1.docx-3-Table S4 Co-Mutation Frequency With Alpelisib On Off-Label PIK3CA Alterations 1 PIK3CA
Homo sapiens, Enrichr library Rummagene kinases

Study: PMC7489343
Set type: gene sets mined from supplementary tables of open-access papers
Resource: https://rummagene.com/

Genes (15):
KRAS, ARID1A, HRAS, NRAS, PALB2, BRCA1, TP53, NF1, BRCA2, PTEN, ERBB2, CDH1, BRAF, ARID2, CHEK2
